Organism: Homo sapiens
Source: Harmonizome dataset HuBMAP ASCT+B Annotations
Set type: cell type
Association: gene-cell type associations from curated genetic association studies
Measurement: association by various assays and literature curation

Genes (8):
- CD53 (CD53 molecule)
- CORO1A (coronin 1A)
- EOMES (eomesodermin)
- KLRD1 (killer cell lectin like receptor D1)
- NCAM1 (neural cell adhesion molecule 1)
- NKG7 (natural killer cell granule protein 7)
- PTPRC (protein tyrosine phosphatase receptor type C)
- TBX21 (T-box transcription factor 21)

Set: Respiratory system_CT1_natural killer cell
Link: http://purl.obolibrary.org/obo/CL_0000623
